Organism: Mus musculus
Source: Enrichr library ChEA 2022
Set type: target genes near binding peaks of a transcription factor in ChIP experiments
Resource: https://maayanlab.cloud/chea3/

Genes (1977):
Aanat Aatf Abcb9 Abcg2 Abhd11 Abhd14b Abhd17b Abhd5 Abr Abracl Abt1 Acad9 Acadl Acadsb Acat1 Accs Ackr3 Aco1 Acot1 Acot7 Acox1 Acp7 Acss1 Actb Actn2
Actr1b Acvr1 Acvr2b Adam8 Adamts5 Adamts6 Adamts9 Adamtsl3 Adck1 Adcy1 Adcy10 Adgrf1 Adhfe1 Adig Adipor2 Adrb1 Aff1 Afg1l Afmid Aftph Agap1 Agmo Agpat1 Agrn Ahnak
Ajuba Ak1 Akap1 Akap10 Akap11 Akip1 Akt2 Aktip Aldh18a1 Aldh3a2 Aldh3b1 Aldh9a1 Aldoc Alkbh3 Alpk1 Amdhd2 Amer1 Amigo3 Amot Amotl1 Amotl2 Anapc15 Anapc5 Ang Angel2
Angpt1 Angptl4 Ank3 Ankk1 Ankle2 Ankmy2 Ankrd10 Ankrd22 Ankrd24 Ankrd39 Ankzf1 Aoc1 Ap1g1 Ap1m1 Ap2b1 Ap2m1 Ap2s1 Apln Aplp2 Apobr Apoc2 Apoe Apol6 Aqp5 Aqp9
Arap1 Arf1 Arf3 Arf6 Arg1 Arg2 Arhgap11a Arhgap21 Arhgap28 Arhgap32 Arhgap42 Arhgef1 Arhgef10l Arhgef16 Arhgef19 Arhgef2 Arhgef28 Arhgef3 Arhgef38 Arhgef40 Arhgef5 Arid1a Arid2 Arid4a Arid5a
Arid5b Arih1 Arl1 Arl15 Arl5b Armh1 Arpc1b Arpc4 Arpin Art4 Asah1 Asns Atad2 Atad3a Atf4 Atf6 Atg10 Atg16l1 Atl3 Atmin Atp12a Atp13a4 Atp2b2 Atp2c1 Atp6v0a1
Atp6v0a2 Atp6v0d1 Atp6v1c2 Atp8b1 Atp9a Atrnl1 Atxn2l Atxn7l1 Aup1 Aurkaip1 Auts2 B3galnt1 B3galt2 B3galt5 B4galt1 B9d2 Babam2 Bahcc1 Banp Bard1 Baz2b Bcar1 Bcas3 Bcl2l14 Bcl2l15
Bcl6 Bcl9l Bclaf1 Bdh1 Bend6 Bfsp1 Bicdl1 Birc3 Birc5 Blcap Bloc1s5 Bmf Bmpr1a Bod1 Brd2 Bricd5 Brpf1 Bsdc1 Bst1 Btg1 Btg3 Btn2a2 C1qa C1qtnf1 C2cd2
C2cd3 C2cd4d C3 C5ar2 Cacfd1 Cacna1c Cacng4 Cad Cald1 Calm2 Calm3 Calml3 Calr3 Camk2d Camta1 Capn2 Capn5 Caprin2 Capsl Card6 Card9 Casp12 Casp4 Casp7 Casp8
Cast Cav2 Cbl Cblc Cc2d1a Ccdc122 Ccdc32 Ccdc33 Ccdc57 Ccdc59 Ccdc71l Ccdc74a Ccdc86 Ccl2 Ccm2 Ccnb2 Ccnd3 Ccnl1 Ccser2 Cct5 Cd14 Cd177 Cd274 Cd2ap Cd72
Cd82 Cd9 Cd99l2 Cdc42se1 Cdcp2 Cdh23 Cdhr1 Cdk5rap1 Cdk7 Cdkn1a Cds2 Ceacam20 Cebpd Cel Cenpu Cept1 Cfap100 Cgn Cgnl1 Champ1 Chd3 Chd9 Chdh Chek1 Chek2
Chid1 Chka Chmp4b Chmp6 Chp1 Chst1 Ciao2a Cidea Cish Cited4 Clasp2 Clca2 Clcc1 Cldn12 Cldn18 Cldn19 Cldn7 Cldn8 Clic4 Clint1 Clip3 Clk1 Clmp Clptm1l Clpx
Clspn Clta Cltc Clu Cmc1 Cmtm5 Cmtm6 Cmtm8 Cmya5 Cndp2 Cnga4 Cnn3 Cnot4 Cnot6 Cnst Cobll1 Col16a1 Col24a1 Commd7 Commd9 Copz1 Coq8a Coro2a Cox14 Cox5a
Cox6a1 Cox6c Cp Cpne8 Cpped1 Cpsf1 Cpsf2 Cpsf4l Cpt1a Cptp Cr1l Cracr2b Cradd Creb5 Crebl2 Crebrf Crem Crhr1 Crip2 Crip3 Crispld2 Crls1 Crppa Csf1r Csf2rb
Csk Csn1s1 Csn2 Csn3 Cst3 Cstf3 Ctdp1 Ctdsp2 Ctnna1 Ctnnd1 Ctsb Ctsc Ctsd Ctsh Cuedc2 Cul9 Cuta Cx3cl1 Cxcl17 Cxcl5 Cyb561 Cyb5b Cyld Cyp1b1 Cyp24a1
Cyp4b1 Cyth1 Cytip Cyth3 Czib Dab2 Dab2ip Dagla Dapp1 Dbp Dcaf1 Dcaf12 Dcaf4 Dclk1 Dclk2 Dcph1 Dcps Ddx20 Ddx39b Ddx52 Dennd6b Deptor Dgka Dhodh Dhrs13 Dhx32
Dhx35 Dhx58 Dip2a Dlc1 Dlg3 Dlg5 Dlst Dmac1 Dmd Dna2 Dnaaf3 Dnajc16 Dnajc2 Dnajc21 Dnajc6 Dnm3 Dnmbp Dnmt1 Doc2b Dock4 Dock5 Dock8 Dock9 Dok4 Dolk
Dpf3 Dpm3 Dpp6 Dpp9 Dram1 Drc11l Drc8 Dsc3 Dsg2 Dsn1 Dst Dstn Dtna Dtnbp1 Dusp8 Dynap Dync1li1 Dynll2 Dyrk3 E2f6 E4f1 Eaf2 Echdc1 Eci1 Edn2
Eef1e1 Eef2 Eef2k Efcab14 Efhd2 Efna5 Efs Ehd1 Ehd4 Ehf Ehhadh Lbp Eif2ak2 Eif3k Eif4b Eif4e3 Eif4ebp1 Eif4ebp3 Eif5a Elf2 Elf3 Elf5 Ell Eloc Elovl1 Elovl5
Elovl6 Elp5 Emb Eml1 Eml5 Emp1 Endov Eno1 Enpp3 Enpp4 Entpd6 Eny2 Hlf Epb41l1 Epc2 Epcam Epha8 Erbin Ergic1 Errfi1 Esf1 Esr2 Esrp1 Esrp2 Etv5
Etv6 Evl Exoc7 Exog Exosc4 Exph5 Ext2 Extl1 Eya2 F5 Fabp3 Fads1 Faf1 Fah Fam167b Fam168a Fam174b Fam193b Fam20a Fam221a Fam241a Fam53b Fam89a Far1 Farsb
Fas Fastk Fat2 Fat4 Fbxl17 Fbxl20 Fbxo33 Fbxo48 Fcgbp Fchsd2 Fcrlb Fdx1 Fem1c Fermt1 Fes Fez2 Fezf1 Fgd2 Fgd3 Fgd4 Fgf1 Fgfbp1 Fgfr4 Fgl2 Fhad1
Fhit Fitm2 Fkbp11 Fkbp6 Flnb Fmn1 Fmo2 Fn3k Fnbp1l Fndc3a Fndc7 Folr1 Fos Fpgs Frk Frmd4b Frrs1 Fscn2 Fth1 Fuca1 Fundc2 Rufy3 Fzd7 G2e3 G6pc2
Gab1 Gabarap Gabbr1 Gabpb1 Gabrp Gadd45b Gale Galnt11 Galnt3 Galnt7 Gan Ganab Ganc Gas7 Gbp2 Gbp3 Gbp5 Gbp7 Gcc1 Gcnt1 Gcnt2 Gcsh Gdap2 Gdf5 Gdi2
Gfod2 Gga3 Ggct Ggcx Ggps1 Ggt5 Ghrh Ghrl Gjb1 Gk Glis2 Gm2a Gmds Gmeb2 Gmfg Gmppb Gna14 Gnaq Gne Gng5 Golga2 Golga7 Golph3 Gorasp2 Got1
Gpa33 Gpat4 Gpd1 Gpd1l Gpm6b Gpr146 Gpr155 Gpr180 Gpr35 Gpr39 Gpr55 Gprc5c Gprin3 Gps2 Gpx1 Gramd1b Gramd1c Grb7 Greb1 Grhl2 Grhl3 Grk1 Grtp1 Gsdmc Gse1
Gsn Gsta3 Gstt4 Gtf2a2 Gtf2b Gtf2e2 Gtf2h4 Gtf3c2 Gucd1 Gulp1 Gusb H6pd Hacl2 Hbegf Hdac1 Hdac3 Hdac9 Hddc2 Helb Hephl1 Herc3 Hexim1 Hgd Hibch Hic2
Hif1a Hipk3 Hivep2 Hivep3 Hmgcll1 Hmgxb3 Hmox2 Hnrnpc Hnrnpf Hnrnph1 Hnrnpr Hook2 Hopx Hps1 Hr Hs3st3a1 Hsd17b2 Hsd17b7 Hsd3b7 Hsp90ab1 Hspa13 Hspbp1 Htt Hyal2 Dap
Iba57 Ibtk Ica1 Id2 Ier3 Ier3ip1 Ifi35 Ifnar2 Ifne Ifnlr1 Ift172 Ift43 Ift70b Ift80 Igf1 Imp3 Igfals Igfbp4 Igfbp7 Igsf5 Igsf8 Igsf9 Ikzf1 Ikzf2 Ikzf4
Ikzf5 Il10rb Il13ra2 Il15 Il15ra Il17c Il17re Il18bp Il18r1 Il18rap Il1rl2 Il33 Il34 Ilf3 Ilrun Inava Ino80c Inpp1 Inpp4b Ints2 Ints4 Ints6 Ipcef1 Ipo11 Ipo5
Ipo8 Irf1 Irf2 Irf2bp2 Irf6 Irf9 Irx1 Itga1 Itga2b Itgb1 Itgb3 Itgb5 Itih5 Itm2c Itpka Itpkb Itpr1 Itsn1 Ivns1abp Jarid2 Jkamp Jmjd1c Jun Jup Kat2b
Katnb1 Kazn Kbtbd13 Kbtbd3 Kcnc4 Elk3 Kcnip3 Kcnj8 Kcnk1 Kcnk5 Kcnk6 Kctd1 Kdm2b Kdm3b Kdsr Khsrp Kif13a Kif13b Kifc3 Kit Klc3 Klf10 Klf13 Klf15 Klf3
Klf6 Klf9 Klhdc7a Klhl21 Klhl22 Klhl33 Klhl36 Klhl9 Kmt5a Kntc1 Kpna1 Krabd3 Krt6a Krtap26-1 Krtcap3 Ktn1 Kyat1 Lalba Lama4 Lamtor2 Laptm4b Large2 Larp1 Larp4 Lck
Lcn2 Ldha Ldlrad3 Lfng Lgals12 Lgals8 Lims1 Lipa Lipe Lipg Lipk Lipt2 Litaf Lix1l Lmbr1 Lmf1 Lmna Lmo4 Lmod3 Lnpep Lpar6 Lpcat2 Lpgat1 Lpin1 Lpl
Lpo Lpp Lratd2 Lrch3 Lrfn4 Lrig3 Lrp4 Lrp8 Lrrc10 Lrrc17 Lrrc28 Lrrc3c Lrrc49 Lrrc7 Lrrc75b Lsg1 Lsm4 Ltb4r2 Ltf Lurap1 Lurap1l Ly96 Lyn Lypla2 Lyrm1
Lyzl4 Lzts2 Macf1 Macrod1 Maff Magi3 Maml3 Man2c1 Mansc1 Map1lc3b Map2k1 Map3k14 Map3k15 Map3k6 Map4 Map7 Mapk13 Mapk14 Mapk4 Marcks Mark2 Mars2 Mavs Mbd2 Mbd5
Mbnl2 Mcc Mccc1 Mccc2 Mcur1 Mdfic Mdga2 Mdm2 Mecom Med17 Med18 Med31 Med8 Mef2a Mef2d Megf10 Meig1 Mettl1 Mettl21c Mettl22 Mettl9 Mfap2 Mfge8 Mfsd11 Mfsd12
Mfsd6 Mgat4a Mgst1 Mia2 Micall1 Micall2 Mid1 Midn Mier2 Mims2 Mitd1 Mitf Mknk2 Mks1 Mlkl Mlxip Mlycd Mob3b Mob3c Mos Mocs2 Mgat1 Mogat1 Mon1a Morc1 Morf4l1
Mpg Mpi Mpl Mpp4 Mpped2 Mprip Mr1 Mrpl12 Mrpl22 Mrpl44 Mrtfb Msh2 Msh5 Pip Msrb1 Msto1 Mtcl2 Mtf2 Mtfp1 Mtmr10 Mtmr4 Mtus1 Muc1 Muc15 Mvb12b
Mvd Mvp Mx2 Myadm Mybl2 Mycl Myd88 Myl4 Myo18a Myo1c Nmi Myo5b Myo5c Myo9b Myrf N4bp2 Naa30 Naaa Nab1 Naca Nadk Naf1 Naga Nagk Nampt Nars2
Nav2 Nav3 Nbeal1 Nbr1 Ncald Nckap1l Ncoa3 Ncoa7 Ncor2 Ncs1 Drg1 Ndst1 Ndufs4 Ndufv1 Nectin2 Nedd4l Nek7 Neu2 Nfam1 Nfasc Nfe2l2 Nfia Nfib Nfil3 Nfix
Nfkb1 Nfkbiz Nfxl1 Nfyc Nherf1 Nhlrc3 Nhsl1 Nipal2 Nisch Nkrf Nln Nlrp10 Nlrx1 Nme5 Nnat Nnt Noc4l Nod1 Nod2 Myc Nol4l Nop53 Nop58 Nos1ap Notch1
Noxa1 Noxo1 Npas2 Npc2 Cnp Nr4a2 Nr4a3 Nrde2 Nrep Nrg2 Nrp1 Nrp2 Nrros Nsd2 Nsd3 Nsmce1 Nsun4 Nsun6 Ntn1 Nucb2 Nudt3 Nudt4 Nudt7 Numb Nup153
Nup160 Nupr1 Nus1 Nwd1 Ocln Odc1 Odf4 Ogfod1 Ogg1 Oit3 Olah Olfm4 Onecut2 Oplah Opn5 Orai1 Orc3 Orm1 Ormdl3 Osbp Osbpl10 Osbpl1a Osbpl7 Oser1 Otop1
Mia Oxct1 Oxnad1 Oxsr1 P2rx7 P3h2 P4hb Pafah1b1 Pafah2 Pak4 Pak6 Pald1 Palmd Pamr1 Pank3 Pank4 Panx3 Papola Papss1 Parp11 Parp14 Parp16 Parp8 Pate1 Pbk
Pbx1 Pcbp4 Pccb Pcdh1 Pcdh12 Pced1b Pcf11 Pcgf3 Pcgf5 Pcolce2 Pcsk7 Pctp Pdcd1lg2 Pdcd4 Pde1a Pde1c Pde4b Pde8b Pde9a Pdgfb Pdgfd Pdha1 Pdhb Pdik1l Pdk4
Pds5b Pdss1 Pdxk Pdzk1ip1 Pebp1 Per1 Per3 Perp Pex16 Pfkfb2 Pfkl Pfkm Pgap2 Pglyrp1 Pgm1 Pgpep1 Phactr1 Phc1 Pheta1 Pheta2 Phf19 Phf2 Phip Phlda1 Phldb1
Phtf2 Phyhd1 Pi4k2a Pi4kb Picalm Pigc Pigh Pigm Pigr Pih1d1 Pik3c2a Pik3c2g Pik3cb Pik3r1 Pik3r5 Pink1 Pinx1 Pip5k1a Pipox Pir Pkig Pkn1 Pkp2 Pkp4 Pla2g15
Pla2g2f Pla2g4a Pla2g4d Plac1 Plb1 Plcb2 Plcd3 Plcg1 Plcl1 Plcxd2 Pld1 Plec Plekha6 Plekhf2 Plekhg4 Plekhg6 Plekhh3 Plekhm1 Plekhm2 Plekhs1 Plin1 Plin2 Plk2 Plk3 Plod2
Plpbp Plscr1 Plscr2 Plxnb1 Pmm2 Pnpla2 Pnrc1 Poc5 Poglut3 Pold3 Pole Polg Polg2 Poli Polr3a Pon2 Pou6f1 Pou6f2 Ppard Pparg Ppargc1b Ppfia1 Ppil6 Ppm1j Ppm1k
Ppm1l Ppp1r12c Ppp1r15b Ppp1r37 Ppp1r3b Ppp1r9b Ppp2r5b Ppp4r3a Ppp6c Pprc1 Prag1 Pramel12 Prdx3 Prelid2 Prickle1 Prkaa2 Prkab1 Prkag2 Prkar2b Prkcd Prkch Prkd3 Prlr Prmt1 Prmt6
Prodh Prok1 Prom2 Prox1 Prpf31 Prpf40b Prrc2b Prrc2c Prrg4 Prss8 Prtn3 Psd3 Psd4 Psmb10 Psmb8 Psmc6 Psmd3 Psmd4 Psmd8 Psme4 Ptafr Ptcd1 Pten Ptgdr Ptger2
Ptges Ptgs1 Ptk2 Ptk2b Ptma Ptpn12 Ptpn2 Ptpn4 Ptpre Ptprj Ptprk Ptprm Pmp22 Pycard Tns1 Pycr2 Pygb Pygl Pym1 Pzp2 Qsox2 R3hcc1l Rab10 Rab17 Rab18 Rab25
Rab30 Rab39b Rab3a Rab3ip Rab5a Rab5if Rab6a Rabep1 Rabgap1l Rabgef1 Rack1 Radil Ralbp1 Ralgds Raly Rap1b Rap1gap2 Rap1gds1 Rapgef2 Rapgef3 Rapgef4 Rara Rasef Rasgef1b Rasgrp1
Rasgrp3 Rasl12 Rassf5 Rassf9 Rbbp6 Rbbp8 Rbbp8nl Rbfox2 Rbm20 Rbm25 Rbm47 Rbms1 Rbpj Rcan3 Rcbtb2 Rchy1 Rcor2 Pan2 Reep5 Relch Repin1 Rere Resf1 Retreg1 Retreg3
Retsat Rexo2 Rexo4 Rffl Rftn2 Rfwd3 Rgma Rgmb Rgs14 Rgs20 Rhbdf1 Rhbdl2 Rhoc Rhof Rhou Rhov Rhpn2 Ric8b Rassf4 Rin2 Riok2 Ripk1 Rit1 Rlim Rmi2 Rnase1
Rnasel Rnf114 Rnf130 Rnf133 Rnf14 Zfp36 Rnf144b Rnf149 Rnf169 Rnf217 Rnf224 Rnf225 Rnf31 Rnf41 Rnf43 Rora Rorc Rpain Rph3al Rpl13 Rpl19 Rpl24 Rpl7l1 Rprd1b Rprd2
Rps3 Rps6ka1 Rps6ka3 Rptor Rraga Rras Rrh Rrn3 Rrp15 Rsbn1 Rtn3 Rtn4 Rubcn Runx1 Rusc2 Rwdd1 Rxfp4 S100a8 S1pr2 Saa1 Sack1a Sack1f Samhd1 Sapcd2 Sash1
Sat1 Sav1 Sbk3 Sbno2 Sbsn Cd36 Scarb1 Scg5 Scly Scmh1 Scml4 Scn2b Scrg1 Sdcbp2 Sdr16c5 Sec14l2 Sec16b Sec23ip Sec61g Secisbp2l Sel1l3 Selenbp1 Selenop Sema3c Sema3e Sema4b
Sema4c Sema6a Serinc5 Serpina11 Serpinb11 Serpinb5 Serpine1 Sertad2 Sertad3 Sertad4 Sestd1 Setd7 Aig1 Sf3b6 Sft2d2 Sftpd Sfxn3 Sgk2 Sgms1 Spp1 Sgsm3 Sh2b2 Sh2d4a Sh3bp5 Sh3kbp1
Sh3yl1 Shb Shisa4 Shisa5 Shmt1 Shq1 Shroom3 Shtn1 Siah2 Sidt2 Sipa1l2 Sipa1l3 Ski Skida1 Skil Slc11a2 Slc12a8 Slc13a1 Slc15a2 Slc16a14 Slc16a9 Slc18a1 Slc1a4 Slc1a6 Slc20a1
Slc22a1 Slc22a5 Slc24a3 Slc25a10 Gda Slc25a16 Slc25a18 Slc25a25 Slc25a27 Slc25a29 Slc25a30 Slc25a33 Slc25a35 Slc25a42 Slc26a9 Slc27a1 Slc29a1 Slc2a1 Slc2a9 Slc30a2 Slc30a5 Slc31a2 Slc35a3 Slc35e4 Slc37a1 Slc38a10
Slc38a3 Slc38a6 Slc38a7 Slc39a4 Slc39a8 Slc3a2 Slc41a2 Slc43a2 Slc43a3 Slc44a2 Slc44a3 Slc45a3 Slc48a1 Slc50a1 Slc51b Slc52a3 Slc5a1 Slc5a12 Slc5a5 Slc5a6 Slc5a9 Slc60a1 Slc67a2 Slc68a1 Slc6a18
Slc75a1 Slc7a11 Slc7a4 Slc7a6 Slc7a7 Slc9a4 Slc9a5 Slc9a9 Slco2a1 Slco2b1 Slco4c1 Slf2 Slpi Smad5 Smarca2 Smarcb1 Smarcc2 Smarcd2 Smc6 Smyd2 Snap23 Snapc2 Snd1 Snf8 Snrnp27
Snrnp35 Sntb1 Snx10 Snx3 Snx4 Socs1 Socs2 Socs3 Sod1 Sorbs1 Sorbs2 Xdh Sox14 Sox6 Spaar Spaca6 Sparc Spata2 Spef1 Spef2 Spidr Spint1 Sppl2a Spred1 Spsb1
Sptbn1 Sptlc2 Sptlc3 Spty2d1 Src Srd5a3 Srm Srsf10 Srsf3 Ssbp3 Ssbp4 Sstr4 Ssx2ip St3gal1 St3gal3 St6galnac1 St6galnac3 St6galnac4 St8sia4 Stac2 Stambpl1 Stap2 Stard3 Stard5 Stat1
Stat2 Stat3 Stat5b Stbd1 Stc1 Stc2 Steap3 Steap4 Stim1 Stk11 Stk24 Stk39 Stk40 Ston2 Stox2 Strada Stx16 Stx18 Stx19 Stxbp3 Stxbp6 Styk1 Sugct Sulf2 Sumo3
Sun2 Supv3l1 Suv39h2 Svil Syk Syn2 Syncrip Syne2 Syne3 Syne4 Sys1 Syt8 Sytl1 Sytl4 Tab3 Tacc1 Tacr3 Taf1d Taf4b Tafa1 Taldo1 Tanc1 Tanc2 Tank Tap1
Tatdn2 Tbc1d13 Tbc1d14 Tbc1d22b Tbc1d24 Tbc1d4 Tbc1d5 Tbc1d8 Tbc1d9b Tbcel Tbk1 Tbkbp1 Tbl1x Tbl1xr1 Tcaf1 Tcaf2 Tceal9 Tceanc2 Me1 Tcf3 Tcf7l2 Tcirg1 Tcn2 Tead1 Tead2
Tead4 Tefm Tent5c Tex14 Tex2 Tfap2a Tfap2c Tfap4 Tfcp2l1 Tgif1 Tgm1 Thada Thap6 Thbd Them4 Thoc1 Thoc7 Thrb Thrsp Thtpa Tial1 Timm44 Tjp2 Tk1 Tkt
Tln1 Tln2 Tlr2 Tlr3 Tlr4 Tlx3 Tm2d3 Tmbim6 Tmcc1 Tmcc3 Tmed10 Tmed2 Tmed5 Tmem109 Tmem120a Tmem132a Tmem144 Tmem165 Tmem168 Tmem177 Tmem184a Tmem210 Tmem220 Tmem248 Tmem268
Tmem270 Tmem37 Tmem53 Tmem63a Tmem82 Tmem91 Tmod3 Tmprss13 Tmprss4 Tmtc2 Tmtc4 Tnc Tnfaip1 Tnfaip8l3 Tnfrsf11a Tnfrsf13b Tnfrsf19 Tnfsf13 Tnfsf15 Tnfsf18 Tnfsf8 Tnik Tnip1 Tnk2 Tnks
Tnks2 Tnnc1 Tns3 Tns4 Togaram1 Tor1aip2 Lcp1 Tpd52 Tpd52l1 Tpp2 Tpt1 Trabd Traf1 Traf6 Traip Tram2 Trdmt1 Trex1 Trib3 Trim11 Trim15 Trim16 Trim27 Trim36 Trim55
Trim6 Trim65 Trim7 Trim72 Trip10 Trip11 Trmt2a Trnt1 Trpm3 Tsc22d4 Tsg101 Tshz2 Tsku Tspan14 Tspan15 Tspan18 Tspan33 Tspan4 Tspan8 Tspyl1 Ttc22 Tti2 Ttn Ttpa Ttyh3
Tuba1c Tuba4a Tulp3 Txlna Txlnb Txndc16 Txnrd1 Uap1l1 Ubald1 Ubald2 Ubash3b Ubc Ube2g2 Ube2h Ube2m Ube2v1 Ubl5 Ubp1 Ubqln1 Ubtd1 Ubxn7 Ucp3 Ufc1 Ugdh Unc80
Unc93a Upb1 Upk2 Uqcrc2 Usb1 Usp25 Usp38 Usp40 Usp46 Usp47 Usp53 Usp6nl Usp7 Uspl1 Utp20 Utrn Vac14 Vamp2 Vamp4 Vav3 Vegfa Vgll4 Vit Vps13a Vps13b
Vps13d Vps26c Vps37b Vps53 Vps72 Vsig8 Vstm5 Vta1 Vwa1 Vwa5a Vwf Wac Wasf2 Wbp2 Wdr1 Wdr11 Wdr62 Wdr77 Wdr93 Wdsub1 Wfdc13 Wfdc2 Wfdc3 Whr1 Wipf1
Wsb2 Wwox Xk Xrn2 Xylt1 Yars2 Yif1b Yipf7 Ywhaq Ywhaz Zbp1 Zbtb10 Zbtb17 Zbtb34 Zbtb39 Zbtb7b Zbtb8a Zc3h12a Zc3h12c Zc3h7a Zc3hc1 Zcchc7 Zcchc8 Zdhhc1 Zdhhc11
Zdhhc7 Zfand6 Zfat Zfp1 Zfp28 Zfp36l1 Zfp36l2 Zmynd11 Zmynd8 Znhit1 Znrf1 Znrf3 Sp2 Zscan10 Zscan18 Zscan2 Zscan26 Zyx Zzef1

Gene set: STAT5A 24692510 ChIP-Seq Epithelium Mouse Mammary
Study: PMID:24692510
